Set: P06462
Species: Homo sapiens
Database: Harmonizome dataset Virus MINT Protein-Viral Protein Interactions
Description: viral protein derived from Human papillomavirus type 6b (Virus MINT)
Set type: viral protein
Association: protein-viral protein associations from curated protein interaction studies
Measurement: association by literature curation

Genes (8):
CREBBP, DLG1, EP300, GPS2, MAGI1, MCM7, SERTAD1, ZYX
